Noc2p-Noc3p complex
Arabidopsis thaliana, Gene Ontology annotations

A heterodimer associated with 66S preribosomes; predominantly nucleoplasmic, but also locates to the nucleolus; involved in ribosomal large subunit biogenesis.

Identifier: GO:0030691
Parent terms: is a Noc complex; part of preribosome, large subunit precursor
Aspect: cellular component
Evidence codes: IBA biological aspect of ancestor

Genes annotated directly (2):
- AT2G18220 (Noc2p family): part of, IBA
- RBL: part of, IBA
